werirb1
Homo sapiens, Enrichr library Jensen TISSUES

Set type: genes or proteins expressed in a tissue or cell type
Resource: http://tissues.jensenlab.org/

Genes (14):
- MIR3163 (microRNA 3163)
- MIR663B (microRNA 663b)
- DESI2 (desumoylating isopeptidase 2)
- MIR892B (microRNA 892b)
- ELAPOR1 (endosome-lysosome associated apoptosis and autophagy regulator 1)
- EPCAM (epithelial cell adhesion molecule)
- ELK1 (ETS transcription factor ELK1)
- MIR1299 (microRNA 1299)
- HSA-MIR-122-3P
- HSA-MIR-501-5P
- HSA-MIR-1287-5P
- HSA-MIR-513B-5P
- HSA-MIR-486-3P
- ZNF239 (zinc finger protein 239)
